# CUUUAAC

Organism: Gallus gallus
Source: miEAA, miRBase Seed family mature

microRNAs (1):
- gga-miR-302b-5p
